# procalcitonin

Organism: Homo sapiens
Source: Harmonizome dataset GeneRIF Biological Term Annotations
Set type: biological term
Association: gene-biological term associations from literature-supported statements describing functions of genes
Measurement: association by literature curation

Genes (18):
- CALCA (calcitonin related polypeptide alpha)
- CD14 (CD14 molecule)
- CRISPLD2 (cysteine rich secretory protein LCCL domain containing 2)
- CRP (C-reactive protein)
- CXCL8 (C-X-C motif chemokine ligand 8)
- DPP4 (dipeptidyl peptidase 4)
- HLA-G (major histocompatibility complex, class I, G)
- IL2RA (interleukin 2 receptor subunit alpha)
- IL6 (interleukin 6)
- LBP (lipopolysaccharide binding protein)
- LDHB (lactate dehydrogenase B)
- MIF (macrophage migration inhibitory factor)
- NEWENTRY
- NPPA (natriuretic peptide A)
- NPPB (natriuretic peptide B)
- TNFRSF11B (TNF receptor superfamily member 11b)
- TNNT2 (troponin T2, cardiac type)
- TREM1 (triggering receptor expressed on myeloid cells 1)
